positive regulation of cell cycle process (GO:0090068)
Saccharomyces cerevisiae, YeastEnrichr library GO Biological Process 2018

Set type: genes annotated to a Gene Ontology biological process

Genes (24):
- ASK1 (Ask1p)
- CDC14 (phosphoprotein phosphatase CDC14)
- CDC28 (cyclin-dependent serine/threonine-protein kinase CDC28)
- CDC5 (polo kinase CDC5)
- CLB1 (B-type cyclin CLB1)
- CLB2 (B-type cyclin CLB2)
- CLB3 (B-type cyclin CLB3)
- CLB4 (B-type cyclin CLB4)
- CLB5 (B-type cyclin CLB5)
- CPR1 (peptidylprolyl isomerase CPR1)
- DAD1 (Dad1p)
- DAD2 (Dad2p)
- DAD3 (Dad3p)
- DAD4 (Dad4p)
- DAM1 (Dam1p)
- DUO1 (Duo1p)
- EDE1 (Ede1p)
- HSK3 (Hsk3p)
- IGO1 (phosphatase regulator)
- IGO2 (phosphatase regulator)
- RIM15 (protein kinase RIM15)
- SPC19 (Spc19p)
- SPC34 (Spc34p)
- SPO13 (Spo13p)
